Organism: Macaca mulatta
Source: Gene Ontology annotations
Aspect: biological process
Evidence codes: IBA biological aspect of ancestor; IEA electronic annotation

Genes annotated directly (2):
- S100A8 (S100 calcium binding protein A8): involved in, IBA; IEA
- S100A9 (S100 calcium binding protein A9): involved in, IBA; IEA

GO term: neutrophil aggregation
The adhesion of one neutrophil to one or more other neutrophils via adhesion molecules.
Identifier: GO:0070488
Synonyms: neutrocyte aggregation; neutrophil leucocyte aggregation; neutrophil leukocyte aggregation; neutrophilic leucocyte aggregation; neutrophilic leukocyte aggregation
Parent terms: is a leukocyte aggregation
